# autosomal recessive spinocerebellar ataxia 26

Organism: Rattus norvegicus
Source: Alliance of Genome Resources disease annotations
Evidence codes: IEA electronic annotation

An autosomal recessive cerebellar ataxia that has material basis in compound heterozygous mutation in the XRCC1 gene on chromosome 19q13.

Associated genes (1):
- Xrcc1 (X-ray repair cross complementing 1): implicated via orthology, IEA based on XRCC1 (Hsa)

Identifier: DOID:0080260
Synonyms: SCAR26
Parent terms: is a autosomal recessive cerebellar ataxia
